Organism: Homo sapiens
Source: Enrichr library HuBMAP ASCTplusB augmented 2022
Set type: marker genes of a cell type
Resource: https://hubmapconsortium.github.io/ccf-asct-reporter/

Genes (103):
- ABI3 (ABI family member 3)
- ADGRF5 (adhesion G protein-coupled receptor F5)
- ATL3 (atlastin GTPase 3)
- BACE2 (beta-secretase 2)
- BCL6B (BCL6B transcription repressor)
- C2CD4B (C2 calcium dependent domain containing 4B)
- C6orf89 (chromosome 6 open reading frame 89)
- CA4 (carbonic anhydrase 4)
- CALCRL (calcitonin receptor like receptor)
- CAST (calpastatin)
- CAV2 (caveolin 2)
- CCDC85B (coiled-coil domain containing 85B)
- CCM2L (CCM2 like scaffold protein)
- CCPG1 (cell cycle progression 1)
- CD81 (CD81 molecule)
- CD93 (CD93 molecule)
- CDH5 (cadherin 5)
- CLDN5 (claudin 5)
- CLEC14A (C-type lectin domain containing 14A)
- COL4A1 (collagen type IV alpha 1 chain)
- COL4A2 (collagen type IV alpha 2 chain)
- CXCR4 (C-X-C motif chemokine receptor 4)
- CYB5R3 (cytochrome b5 reductase 3)
- DIPK2B (divergent protein kinase domain 2B)
- DLL4 (delta like canonical Notch ligand 4)
- DPP7 (dipeptidyl peptidase 7)
- EDN1 (endothelin 1)
- FLNB (filamin B)
- FLT4 (fms related receptor tyrosine kinase 4)
- GALNT8 (polypeptide N-acetylgalactosaminyltransferase 8)
- GIMAP4 (GTPase, IMAP family member 4)
- GIMAP6 (GTPase, IMAP family member 6)
- GIMAP8 (GTPase, IMAP family member 8)
- GJA4 (gap junction protein alpha 4)
- GNPTG (N-acetylglucosamine-1-phosphate transferase subunit gamma)
- GPIHBP1 (glycosylphosphatidylinositol anchored high density lipoprotein binding protein 1)
- GRAP (GRB2 related adaptor protein)
- HERPUD1 (homocysteine inducible ER protein with ubiquitin like domain 1)
- HLA-E (major histocompatibility complex, class I, E)
- HSPA12B (heat shock protein family A (Hsp70) member 12B)
- IGFBP7 (insulin like growth factor binding protein 7)
- ISCU (iron-sulfur cluster assembly enzyme)
- ITPRIPL2 (ITPRIP like 2)
- KANK3 (KN motif and ankyrin repeat domains 3)
- LMNA (lamin A/C)
- LRRC70 (leucine rich repeat containing 70)
- LTBR (lymphotoxin beta receptor)
- LYVE1 (lymphatic vessel endothelial hyaluronan receptor 1)
- MAN2B2 (mannosidase alpha class 2B member 2)
- MAP1LC3B (microtubule associated protein 1 light chain 3 beta)
- MECOM (MDS1 and EVI1 complex locus)
- MFNG (MFNG O-fucosylpeptide 3-beta-N-acetylglucosaminyltransferase)
- MMRN2 (multimerin 2)
- MTDH (metadherin)
- MYCT1 (MYC target 1)
- MYDGF (myeloid derived growth factor)
- MYO1C (myosin IC)
- NFIC (nuclear factor I C)
- NOTCH1 (notch receptor 1)
- NPR1 (natriuretic peptide receptor 1)
- NUAK1 (NUAK family kinase 1)
- NUCB1 (nucleobindin 1)
- PCDH12 (protocadherin 12)
- PDE2A (phosphodiesterase 2A)
- PECAM1 (platelet and endothelial cell adhesion molecule 1)
- PGRMC2 (progesterone receptor membrane component 2)
- PIK3CG (phosphatidylinositol-4,5-bisphosphate 3-kinase catalytic subunit gamma)
- PLVAP (plasmalemma vesicle associated protein)
- PTPRE (protein tyrosine phosphatase receptor type E)
- PTPRK (protein tyrosine phosphatase receptor type K)
- RGS7BP (regulator of G protein signaling 7 binding protein)
- RNH1 (ribonuclease/angiogenin inhibitor 1)
- ROBO4 (roundabout guidance receptor 4)
- RRAS (RAS related)
- S100A6 (S100 calcium binding protein A6)
- SBDS (SBDS ribosome maturation factor)
- SEMA3G (semaphorin 3G)
- SHFL (shiftless antiviral inhibitor of ribosomal frameshifting)
- SIL1 (SIL1 nucleotide exchange factor)
- SIRPA (signal regulatory protein alpha)
- SLC38A1 (solute carrier family 38 member 1)
- SOX17 (SRY-box transcription factor 17)
- SQSTM1 (sequestosome 1)
- STAB1 (stabilin 1)
- STAC (SH3 and cysteine rich domain)
- STX4 (syntaxin 4)
- TIE1 (tyrosine kinase with immunoglobulin like and EGF like domains 1)
- TIMP2 (TIMP metallopeptidase inhibitor 2)
- TMEM273 (transmembrane protein 273)
- TNFSF12 (TNF superfamily member 12)
- TRIM47 (tripartite motif containing 47)
- TRIM56 (tripartite motif containing 56)
- TSPO (translocator protein)
- UBTD1 (ubiquitin domain containing 1)
- UNC5A (unc-5 netrin receptor A)
- VAMP2 (vesicle associated membrane protein 2)
- VEGFB (vascular endothelial growth factor B)
- VWF (von Willebrand factor)
- YIPF2 (Yip1 domain family member 2)
- YWHAB (tyrosine 3-monooxygenase/tryptophan 5-monooxygenase activation protein beta)
- ZBTB4 (zinc finger and BTB domain containing 4)
- ZMAT3 (zinc finger matrin-type 3)
- ZNFX1 (zinc finger NFX1-type containing 1)

Gene list: Retinal Blood Vessel Endothelial cell - Eye
